# positive regulation of natural killer cell chemotaxis

Organism: Sus scrofa
Source: Gene Ontology annotations
Aspect: biological process
Evidence codes: IEA electronic annotation; ISS sequence or structural similarity

Any process that activates or increases the frequency, rate or extent of natural killer cell chemotaxis.

Genes annotated directly (2):
- CCL3L1 (chemokine (C-C motif) ligand 3-like 1): involved in, ISS
- XCL1 (chemokine (C motif) ligand 1): involved in, IEA

Identifier: GO:2000503
Parent terms: is a positive regulation of lymphocyte chemotaxis; is a regulation of natural killer cell chemotaxis
Regulates: positively regulates natural killer cell chemotaxis
